Organism: Homo sapiens
Source: miEAA, miRPathDB GO Cellular component mature

microRNAs (1):
hsa-miR-101-3p

microRNA set: growth cone filopodium
